GO term: mitochondrial transport
Species: Saccharomyces cerevisiae S288C
Database: Gene Ontology annotations
Description: Transport of substances into, out of or within a mitochondrion.
Identifier: GO:0006839
Parent terms: is a intracellular transport
Child terms with annotated genes: mitochondrial transmembrane transport (44); mitochondrial protein import pathway (48)
Aspect: biological process
Evidence codes: IBA biological aspect of ancestor; IDA direct assay; IEA electronic annotation; IGI genetic interaction; IMP mutant phenotype; ISS sequence or structural similarity

Genes annotated directly (9):
- PET9 (ADP/ATP carrier protein PET9): involved in, IMP PMID:2167309
- ODC1 (mitochondrial 2-oxodicarboxylate carrier): involved in, IDA PMID:11013234; IEA
- CRC1 (carnitine:acyl carnitine antiporter): involved in, IBA
- AAC1 (ADP/ATP carrier protein AAC1): involved in, IGI with PET9 PMID:2167309
- YMC2 (organic acid transporter): involved in, IGI with ODC2 PMID:16140254; IGI with ODC1 PMID:16140254
- ODC2 (mitochondrial 2-oxodicarboxylate carrier): involved in, IDA PMID:11013234; IEA
- YMC1 (organic acid transporter): involved in, IGI with ODC2 PMID:16140254; IGI with ODC1 PMID:16140254
- MRX20 (Mrx20p): involved in, ISS PMID:10930523
- SAL1 (Ca(2+)-binding ATP:ADP antiporter SAL1): involved in, IMP PMID:18485069

Further genes annotated to more specific terms (61):
- ACL4 (Acl4p)
- AFG3 (AAA family ATPase AFG3)
- ATM1 (ATP-binding cassette Fe/S cluster precursor transporter ATM1)
- CAT2 (carnitine O-acetyltransferase CAT2)
- ERV1 (flavin-linked sulfhydryl oxidase)
- FSF1 (Fsf1p)
- HEM25 (Hem25p)
- HOT13 (Hot13p)
- HSP10 (Hsp10p)
- HSP60 (chaperone ATPase HSP60)
- MCX1 (Mcx1p)
- MDJ2 (Mdj2p)
- MGE1 (mitochondrial nucleotide exchange factor MGE1)
- MGR1 (Mgr1p)
- MGR2 (Mgr2p)
- MGR3 (Mgr3p)
- MIA40 (Mia40p)
- MIC60 (Mic60p)
- MPC1 (pyruvate transporter MPC1)
- MPC2 (mitochondrial pyruvate carrier)
- MPC3 (mitochondrial pyruvate carrier)
- MTM1 (Mtm1p)
- ORT1 (Ort1p)
- OXA1 (membrane insertase OXA1)
- PAM16 (import motor complex subunit PAM16)
- PAM17 (Pam17p)
- PAM18 (Pam18p)
- POR1 (porin POR1)
- POR2 (putative porin POR2)
- SAM35 (SAM complex subunit SAM35)
- SAM37 (SAM complex subunit SAM37)
- SAM50 (SAM complex subunit SAM50)
- SDH3 (succinate dehydrogenase cytochrome b subunit SDH3)
- SSC1 (Hsp70 family ATPase SSC1)
- TCM62 (Tcm62p)
- TIM10 (protein transporter TIM10)
- TIM12 (Tim12p)
- TIM13 (protein translocase subunit TIM13)
- TIM17 (protein transporter TIM17)
- TIM18 (Tim18p)
- TIM21 (Tim21p)
- TIM22 (translocation channel protein TIM22)
- TIM23 (protein transporter TIM23)
- TIM44 (protein translocase subunit TIM44)
- TIM50 (protein translocase subunit TIM50)
- TIM54 (Tim22-complex subunit TIM54)
- TIM8 (protein transporter TIM8)
- TIM9 (protein transporter TIM9)
- TOM20 (TOM complex receptor protein TOM20)
- TOM22 (Tom22p)
- TOM40 (TOM complex pore protein TOM40)
- TOM6 (Tom6p)
- TOM7 (Tom7p)
- TOM70 (protein channel TOM70)
- TOM71 (protein channel TOM71)
- XDJ1 (Xdj1p)
- YAT1 (carnitine O-acetyltransferase YAT1)
- YAT2 (carnitine O-acetyltransferase YAT2)
- YIA6 (NAD+ transporter)
- YME1 (i-AAA protease YME1)
- ZIM17 (Zim17p)
